# D(CH2)5[TYR(ME)2]AVP

Organism: Homo sapiens
Source: DGIdb

Targets (4):
- AVPR2 (arginine vasopressin receptor 2): inhibitor; GuideToPharmacology
- AVPR1B (arginine vasopressin receptor 1B): inhibitor; GuideToPharmacology
- AVPR1A (arginine vasopressin receptor 1A): inhibitor; GuideToPharmacology
- OXTR (oxytocin receptor): inhibitor; GuideToPharmacology
